18668517-table3
Homo sapiens, Harmonizome dataset GeneSigDB Published Gene Signatures

Study: PMID:18668517
Link: http://genesigdb.org/genesigdb/signaturedetail.jsp?signatureId=18668517-table3
Set type: PubMedID
Association: gene-PubMedID associations by PubMedID of publication reporting gene signature
Measurement: association by data aggregation

Genes (10):
CXCL14 MTHFD2 PRDX4 RGS10 MARCKSL1 IMPDH2 CADM1 TUBB2A SLC7A1 SOX4
